# 6-phosphofructokinase activity

Organism: Rattus norvegicus
Source: Gene Ontology annotations
Aspect: molecular function
Evidence codes: IBA biological aspect of ancestor; IDA direct assay; IEA electronic annotation; ISO sequence orthology; ISS sequence or structural similarity; NAS non-traceable author statement; TAS traceable author statement

Catalysis of the reaction: ATP + D-fructose-6-phosphate = ADP + D-fructose 1,6-bisphosphate.

Genes annotated directly (3):
- Pfkp (phosphofructokinase, platelet): enables, IDA PMID:2931076; IDA PMID:8106374; IEA; ISS; 2 more
- Pfkm (phosphofructokinase, muscle): enables, IDA PMID:12161; IDA PMID:2931076; IDA PMID:3159721; IDA PMID:8593533; 4 more
- Pfkl (phosphofructokinase, liver type): contributes to, ISO | enables, TAS PMID:12482582; IDA PMID:14342527; IDA PMID:156182; IDA PMID:1834654; 8 more

Complexes and other annotated entities (1):
- 6-phosphofructokinase, M4 homotetramer: enables, NAS PMID:24817713

Identifier: GO:0003872
Synonyms: 6-phosphofructokinase reduction
Parent terms: is a phosphofructokinase activity
